Organism: Homo sapiens
Source: Harmonizome dataset HMDB Metabolites of Enzymes
Set type: metabolite
Association: protein-metabolite associations by manual literature curation
Measurement: association by literature curation

Genes (108):
DGAT2, ROCK2, CHPT1, PNLIPRP1, PLEKHM3, DAGLA, DGKG, PLCB2, MOGAT1, PRKD1, DGKD, DGKA, MOGAT3, UNC13B, CIT, DEF8, DGKE, PNPLA3, MOGAT2, PNPLA2, PRKCQ, PLPP1, TRPC6, UNC13C, TRPC3,
ARHGAP45, CDS2, CDC42BPG, AGK, SGMS2, DGKH, DGAT2L6, TNS2, PLCD4, RAF1, RAPGEF2, PLPP2, DGKK, PNPLA4, PITPNM1, PLCD3, PGS1, PNLIPRP3, DGAT1, SLC27A1, LIPC, CEL, AWAT1, DGKQ, PRKCG,
LIPG, PNLIPRP2, PNLIP, PLCD1, LPL, PLCH1, ARHGEF2, DAGLB, PLCG2, TRPC7, BRAF, KSR2, PLPP3, PRKCH, ARAF, RASGRP4, VAV3, CDIPT, PLEKHM1, PLCZ1, VAV2, PLCB1, GAL3ST1, PRKD2, STAC3,
PLCB3, DGKI, ARHGAP29, RASGRP1, PRKCE, DGKB, PRKCB, CDC42BPA, PLCE1, AKAP13, LIPF, ROCK1, SGMS1, PLCH2, RASSF1, CDS1, PRKD3, PLCB4, AWAT2, RASGRP2, PRKCA, PRKCZ, MYO9B, KSR1, CDC42BPB,
GMIP, PRKCI, LIPE, UNC13A, ARHGEF28, PLCG1, PCYT1A, PRKCD

Gene list: DG(15:0/0:0/20:4n6)
Link: http://www.hmdb.ca/metabolites/HMDB55999
